microRNA: gga-miR-1775-5p
Species: Gallus gallus
Database: miRDB v6.0
Method: targets predicted by MirTarget, scored from 50 to 100; a score above 80 is most likely real

Predicted targets, score 80 to 90 (41):
NUGGC, DNAJC9, ISM1, ANK3, CD99, ATXN1L, LOC421792, NDST3, LOC101750583, RIC8B, BCO1, ADCY7, RNF180, ADNP, CIMIP1, RBFOX1, TIAL1, ATRX, PPARGC1A, FHL2, LRCH1, SKA2, FSTL5, KLHL41, UBE2D2,
PDE8B, CDK6, WAPL, BBX, HDHD5, PANK3, ARF4, ANKRD44, MBIP, B3GALT2, NETO1, LRRC66, GAS2L3, ALKAL2, ZFHX3, STRN3

Predicted targets, score 90 to 100 (21):
- PEX2 (peroxisomal biogenesis factor 2)
- KLC1 (kinesin light chain 1)
- CCAR1 (cell division cycle and apoptosis regulator 1)
- BTAF1 (B-TFIID TATA-box binding protein associated factor 1)
- PAG1 (phosphoprotein membrane anchor with glycosphingolipid microdomains 1)
- PIK3R5 (phosphoinositide-3-kinase regulatory subunit 5)
- NRXN1 (neurexin 1)
- TTC39B (tetratricopeptide repeat domain 39B)
- PABPC1 (poly(A) binding protein cytoplasmic 1)
- CRYAB (crystallin alpha B)
- PIN1 (peptidylprolyl cis/trans isomerase, NIMA-interacting 1)
- CDR2 (cerebellar degeneration related protein 2)
- PDIK1L (PDLIM1 interacting kinase 1 like)
- GLA (galactosidase alpha)
- BAZ1A (bromodomain adjacent to zinc finger domain 1A)
- TUBB1 (tubulin beta 1 class VI)
- EPS15 (epidermal growth factor receptor pathway substrate 15)
- U2SURP (U2 snRNP associated SURP domain containing)
- GPR78 (G protein-coupled receptor 78)
- TMEM27 (transmembrane protein 27)
- SH3BGRL (SH3 domain binding glutamate rich protein like)

Transcript models since retired from RefSeq, score 80 or more (44):
XM_015277927 XM_004938514 XM_015290817 XM_015278020 XM_015277379 XM_015288709 XM_004945336 XM_015299724 XM_015278017 XM_015291057 XM_015288072 XM_015287975 XM_004945340 XM_015287978 XM_015277054 XM_015292547 XM_015276360 XM_015288066 XM_015288696 XM_015294595 XM_004945338 XM_015294589 XM_015295751 XM_015294593 XM_416924
XM_415036 XM_004939934 XM_015296484 XM_015282854 XM_004939933 XM_015286157 XM_015283524 XM_015291599 XM_015288694 XM_015277926 XM_015284606 XM_015292700 XM_015295750 XM_015287631 XM_015282433 XM_004947264 XM_015290295 XM_015292519 XM_015294594
